microRNA set: Doxorubicin
Species: Homo sapiens
Database: miEAA, SM2miR mature

microRNAs (25):
hsa-miR-145-5p hsa-miR-34b-3p hsa-miR-449b-5p hsa-miR-181a-3p hsa-miR-122-5p hsa-miR-432-5p hsa-miR-183-3p hsa-miR-328-3p hsa-miR-181b-5p hsa-miR-375-3p hsa-miR-449a hsa-miR-520h hsa-miR-27b-3p hsa-miR-34c-5p hsa-miR-199a-3p hsa-miR-22-3p hsa-miR-520f-3p hsa-miR-21-5p hsa-let-7e-5p hsa-miR-652-3p hsa-miR-518c-3p hsa-miR-135b-5p hsa-miR-181a-5p hsa-miR-1291 hsa-miR-139-5p
